MSANTD4 (Myb/SANT DNA binding domain containing 4 with coiled-coils)
Homo sapiens, ChEA3 tissue library, osteoblast

Content: genes co-expressed with the factor in samples of this tissue

Co-expressed genes (300):
ZNF322 PIK3C2A PARG AP5M1 RAB3GAP2 SKIC3 ZNF613 CUL5 DNAJB14 ZNF81 RIMOC1 ATF2 DYM TNKS2 ZNF260 ZNF566 SLC25A46 TRIM13 WWP1 CSNK1G3 RNF180 GNAQ EFR3A NUFIP2 DNAJC3
PTAR1 KLHL9 UBE2W ZNF570 ZBTB41 RANBP2 RBM41 TBCEL CCDC126 ARFGEF2 LNX2 TRAPPC8 TMTC3 USP38 ZBTB33 DHX29 RAB2A FRS2 CMTM6 RP11-701H24.9 ZNF616 NAA30 RP11-113D6.10 SEC31A ZNF776
WDR7 CHM PANK3 LCA5 MICU3 PIK3CA ANKIB1 CCSER2 PHF20L1 ERCC4 MED13 SLC39A9 ZZZ3 ABHD17B LNPEP DTD2 ATR BNIP2 WASHC4 KLHL28 ZNF28 SLC33A1 MIB1 NSUN3 VPS50
ZBTB6 IDE CSDE1 GPATCH2L ZCCHC7 TNPO1 SLC71A1 MFAP3 ZBTB11 FBXW11 SRPK2 DDI2 UBR2 ARMCX5 PFKFB2 ZNF136 PLEKHA8 BBX SLC30A6 ACSL3 USP9X ZMPSTE24 DBT PTPN4 SETD7
NCKAP1 ASCC3 CHD9 UBR3 FBXO30 ZSCAN31 ITCH ZNF112 GPATCH2 BTBD7 OSBPL8 BBS12 DTWD2 ZNF623 ZNF644 RNF14 CMTR2 MAN1A2 SPAST GNA13 DCUN1D4 CAPZA2 DCUN1D1 TMEM181 ZNF564
ATAD1 CCDC186 GJA1 GSK3B ZNF148 LRP6 SNX13 ZNF221 ZNF518B OPA1 MIER3 ZNF252P ANKRD50 MIER1 ZNF624 ZNF549 KIDINS220 TAOK1 RPS6KC1 ZNF845 TRIM23 USP34 ZNF879 PYGO1 AFF4
SIKE1 NMD3 ZFR MACO1 ZNF420 EVI5 DNAJC13 EDEM3 ZNF24 ATMIN TXNDC16 RO60 ATE1 CLTC DMXL1 ASB7 ATAD2B COP1 ACAP2 ZNF614 LARP4 VPS41 MAP2K4 CLASP2 ZNF69
ZMYM4 ATG2B PIKFYVE ZNF491 OXR1 ATP6V1A CMTM4 AKAP9 PNPLA8 CDK6 SEL1L AP4E1 ARFIP1 RELCH DIP2B PDZD8 ANKRD26 ARHGAP42 PPP4R2 DENND1B MIA2 RB1CC1 PPM1H FNDC3B APPBP2
ZNF14 LYST KLHL7 ZNF836 DNAJC24 SLC26A2 KRABD5 ZYG11B ZNF658B HMBOX1 SLC35F5 SPOPL STAM2 ZNF638 CHIC1 ZMYM5 ZNF569 RESF1 RLIM RHOT1 AC013264.1 LEMD3 ZNF708 TMED7 RNF217
SCYL2 SCAMP1 SHPRH EXOC5 IARS1 RP11-403I13.4 ZNF816 BAG4 ZBTB10 SMARCAD1 TOPORS TBC1D12 REEP3 ZFYVE16 FBXO28 DIS3 ZFP30 SYDE2 CHMP2B ZKSCAN2 RSPRY1 DICER1 ZNF132 CDC42SE2 USP45
MACF1 SLC30A4 OTULIN KLHL8 POFUT3 KDM5B VEZT SHOC2 FBXL4 PIGN EXOC8 ZNF134 CANX RBM12B RAB33B MTDH COG5 PLEKHM3 FAM114A2 TMX2P1 TOGARAM1 ZNF510 SETX PLA2G12A EXOC1
STRN3 ARFGEF1 VPS13B JHY SAYSD1 TET2 RICTOR SBNO1 CRK TTC3 ITSN2 ARHGAP12 ZSCAN20 ZNF615 C19orf12 SPTLC1 ZNF555 CPSF2 KLF12 TPP2 FOCAD SCAF11 SGPP1 TMEM106B TRIP12
